# Metabolism

Organism: Rattus norvegicus
Source: Reactome, Enrichment Map gene sets
Note: members projected from human orthologs

Genes (1771):
B3galnt1 Acy1 Gss Phka2 Apoa2 Arnt Sqle Gcsh Phospho1 Ppat Plcg2 Mpst Cyp11b3 Mtmr2 Tpi1 Mid1ip1 Hpdl Slc19a2 Atp5f1a Mvd Synj1 Cyp24a1 Dmac2 Ust Rxra
Cox7a2 Ddo Bckdhb Pld4 Mlxipl Hdac3 Ndufaf3 Cyp17a1 Osbpl9 Tpi1l2 Vnn1 Acot7 Adh1c Hmgcr Ube2i Hs6st1 Chst1 Nmnat2 Hk2 Lpgat1 Aldh4a1 Sgms1 Nostrin Ndufb6 Rida
Tymp Slc25a15 Ckb Oplah Ndufa10 Tph2 AC112350.1 Ugt2b7 Atp5f1b Vdac1 Lrp8 Maea Ugt1a5 Gng3 Slc37a1 Pccb Rae1 Nudt16 Nudt9 Oaz2 Ggt7 Prkag2 B3gnt3 Nup62 Akr1e2
Lhpp Stard3 Coq6 Gngt1 Slc5a6 Gns Crym B3gnt2 Th Slc35b2 Aldh6a1 Atp5mc3 Gde1 Phka1 Psmd8 Gstp1 Acaa1b Hyal1 Nt5c3a Dgat1 B3galt5 Chst6 Psmd13 Pc Chst9
Slc7a5 Tph1 Acsm4 Apob Adss2 Arsl Fdxr Nup155 Sdhb Enoph1 Rmnd5b Cyp3a62 Cyp1b1 Ca14 Sin3a Gstm4 Osbpl1a Ampd3 Gna15 Psmb4 Pdss2 Tpst1 Ecsit Mthfd2 Naalad2
Tmem186 Auh Psma7 Apoc2 Hacl1 Scd2 Aloxe3 Hmox1 Pygl Fut7 Gstm7 As3mt Echs1 Ranbp9 Ndufs1 Cyp2a2 Hsd3b Rrm1 Galk1 Acp5 Ncor2 Cyp2c6 Aldh3b2 Cyp4a2 Ndufa3-ps3
Slc23a2 Acox2 Gstt2 Tat Gnb1 Lrp10 Amdhd1 Cyp2d4 Cd38 Uqcr10 Pnp Cyp26b1 Sirt4 Aldh18a1 Ubb Arsk Ggt1 Cycsl3 Gcg Aco1 Cyp51 Acot1 Gnpat Rab5a Aox1
Ca6 Plekha2 Ndufa8 Cpt1b Gls Cpox Nup35 Pnpla2 Pfkfb4 Miga2 Pip4k2b Inpp1 Lpcat3 Pias4 Prodh1 Srebf1 Psmc2 Lyrm7 B4galt5 Akr7a3 Nup88 Sult2a2 Prkar1a Sco2 Elovl6
Nat2 Sc5d Aldoa Lpin2 Coxfa4 Lpcat1 Pgp Sult2b1 Coq4 Tcn2 Scly Gsta3 Aacs Pik3cg Cerk Akt1 Hmgcs2 Acad8 Acot9 Aco2 Agps Inpp5d Chka Slc51a Hexa
Akr1b7 Gcdh Mboat2 Stard5 Cers2 Adipor1 Cox8a Ahr Psma2 Sephs2 Miga1 Vdr Hsp90aa1 Glp1r St6galnac6 Agpat3 Samd8 Nme2 Cpne3 Adi1 Abcg2 Cyp19a1 Psmd14 Cyp2a1 Lhb
Cyp2e1 Lypla1 Atp5mg Cds1 Gmps Gng4 Tbl1x Cyp2j3 Pnpla6 Fabp2 Sgpl1 Bpgm Mlycd Tm7sf2 Pgm2 Alox15b Srm Cts7l2 Rpe Cers4 Nadk2 Fabp4 Hoga1 Gid8 Acsbg1
Adcy5 Aldh3a1 Adcy6 Pnpo Prkar2b Prelp Coq8a B3galt1 Bhmt2 Gstm1 Uqcrc2 Osbpl3 Fbp2 Plekha6 Entpd6 Alox5ap Asns Pitpnm3 Pdp2 Srd5a1 Hscb Ptges3 Slc25a14 B4galt2 Slc44a4
St3gal6 Ndufb2 Bco2 Upp2 Ppard Mgst2 Cyp27b1 Tbl1xr1 Neu3 Cyp7b1 Mmachc Nt5c Cox6a1 Serinc4 Pgam5 Psmb1 Ndufb3 Dhcr7 St6galnac5 Pik3r1 Scp2 Aspa Tmlhe Gnb2 Gk
Lrp2 Plbd1 Decr1 Ncoa1 Hibadh Ddhd2 Tyrp1 Slc35b3 Dck Tnfaip8l1 Pctp St3gal4 Suclg2 Prkacb Prps1l3 Got1 Pla2g2f Ndufa9 Plekha4 Trap1 Entpd4 Nqo2 Idi1 Nnmt Nme3
Ak4 Sptlc2 mt-Atp6 Pik3cb mt-Co3 Adhfe1 Pnlip Ca13 Gnb3 Qdpr Pygm Gid4 Alox12 Grhpr M6pr Sardh Gpd2 Aldh1a1 Tspoap1 Carns1 Sts Acot3 Ndst2 Hsd3b2 Dut
Ptgs1 Lyrm4 Cycs Pik3r2 Slc5a8 Fmo3 Alox12b Xdh Pycr2 Hsd17b2 Cyp4f18 Dguok Pfkp Tpk1 Agpat4 Acot12 Slc25a32 Txn2 Nags ENSRNOG00000064875 Cox16 Impdh1 Cyp1a1 Agxt2 Nudt15
Cept1 Ucp1 Ndufaf6 Agpat5 Cyp3a2 Extl2 Csgalnact2 Glrx5 Itpk1 Fdps Glrx Cidea Pten Acbd6 Gpat3 Dmac1 Cyp4a1 Naxe Nr1h4 Slc22a5 Gykl1 Gna14 Prkar2a Msmo1 Hs3st6
Aaas Cblif Atp5mk Hmbs Ggt5 Gsta6 Gaa Gstm3 Minpp1 Nudt18 Ptgis Mtap Acan Cacnb3 Khk Pla2g4a Acsf3 Serinc5 Etfdh Nat3 Cpne7 Pla2g6 Tnfaip8l2 Sphk1 Mthfd2l
Pla2g10 Slc52a3 Hao1 Hsd3b5 Hs3st5 Acaa2 Hacd4 Crls1 Nup153 Abcd1 Ndufs5 Hk1 Nup133 Acsbg2 Sdhd Hibch Sphk2 Cyp2s1 Timmdc1 Ptdss2 Pld2 Cga Lclat1 Ndufab1 Bcat1
Ahrr Enpp1 Nup205 Acat1 Ugt1a3 Bst1 Nos3 Slc44a5 Pcyt1a Cox15 Cbr4 Sdhc Gnas Acot8 Pld6 Nudt19 Cth Mapkapk2 Smpd1 Gclm Far2 Rbp2 Nampt Arg1 Urod
B4galt7 Sult6b1 Ndufs3 Far1 Pon1 Aanat Stard3nl Nup160 Has2 Acacb Mdh2 Calm3 Star Sec13 Entpd1 Ipmk Psmd11 Acsm5 Pip5k1c Lum Pkml1 Ugt2b15 Pik3r4 Pgls Arsi
Txn1 Gng11 Acadsb Gnb4 Lss LOC120101567 Prodh2 Kcns3 Prkca Gmpr2 Man2c1 Pon3 Acss3 Slc25a12 Slc2a2 Dtymk Alox5 Acot11 Pla2g4f Eci2 Ndufb1 Abhd4 Fig4 Pi4ka Psma6
Coq3 Cox14 Ndufv3 Gnpda2 Chac2 Gpc6 Hpse2 Fdx1 Akr1d1 Hsd17b10 Sacm1l Cyb5r3 Atp5pd Entpd3 Serpina6 Idi2l3 Inpp5j Gsto1 Kcnb1 Pycr1 D2hgdh Vcan Apoc3 Ttpa Acot4
Mtmr1 Fads1 Abcc8 Ttr Pla2g2a Mogat2 Ugcg B3gnt5 Acp6 Slc27a2 Mtmr4 Dpyd St3gal2 Cyp26a1 Ndufs7 Atp5pf Coq7 Agxt Nat8l Hs3st4 Sult1e1 Ca1 Abcc2 Plpp2 Umps
Psph Mtm1 Acer3 Crebbp Cyp11b2 Crat Ptgs2 Bcat2 Prps1 B3gnt7 Xylb Nubpl Smpd4 Slc25a51 Hacd1 Tmem86b Gng8 Pdzd11 Rimkla Nup50 Miox mt-Atp8 Cox6b1 Crot Cycsl2
Psmc3 Isyna1 Sult1b1 Acox3 Rpp14 Wdr26 Prkg2 Asmt Stard4 Selenoi Csgalnact1 Nup58 Fitm1 Nosip Ubiad1 Gnai1 Prkab2 Dhcr24 Cad Pxylp1 Naxd Psmc6 Tspo Plcz1 Pik3ca
Cyp2a3 Gpc3 Gapdh Cyp26c1 Sptlc1 Ptdss1 Atp5po Sumf1 Nt5c1b Pfkfb1 Ormdl3 Adprm Adss1 Ca12 Mtarc2 Dsel Chsy3 Ppcs Pdss1 Ndufaf4 Spr Dio2 Inpp5e Rbks Agmat
Rmnd5a Hykk Podxl2 Stard7 Ahcy Gckr Has3 Gsto2 Arsa Cpt1a Mthfr Gyg1 Arv1 Ndufb10 Ndufa2 ENSRNOG00000063771 Gusb Agrn Csnk2a1 Dse Me2 Enpp6 Mmut Cemip Aoc3
Rrm2b Prkaca Fabp5 Hadha Sult2a6 Cox4i2 Cyp4v3 Hsd17b7 Alad Cs Ndufa6 Gnb5 Hsd3b5-ps1 Mmaa Tyms Lpin3 Lipi Arg2 B4galnt2 Has1 Entpd5 Gda B4galt4 Mtmr6 Cd44
Psmb6l1 Acadm Ugdh Pfkm Fabp9 Pank3 Ndufa5 Rimklb Gnai2 Hadhb Bdh1 Rap1a Slc26a1 Suox Pik3c2a Ch25h Bcan mt-Nd5 Hsd17b13 Pdk3 Cox6c Atp5mf Hyal3 Mkln1 Slc44a2
Hao2 Ranbp2 Mvk Mgst3 Cers5 Adh4 Ugt2b17 Fdx2 Pla2g2d Sult2a1 Ctsa Fmod Akr7a2 Ltc4s Manba Slc25a10 Hyal4 Slc36a4 Aldh3a2 Plcb2 Ndufs6 Acot2 Cyp8b1 Ndst3 Slco2b1
Pitpnb Osbpl10 Oxct2a Hspa9 Rufy1 Itpr1 Gstz1 Ffar1 Lrp12 Rrm2 Ethe1 Ndc1 Ogdh Tpr Inpp4b Nudt4 Carm1 Uqcrb Gla Aldh3b1 B4galt6 Got2 Gk2 Duox2 Pla2g1b
ENSRNOG00000066746 Glyatl3 Adrm1 Armc8 Hsd3b7 Hmox2 Fh Prps1l1 Maoa Iscu Bckdk Cyp2j16 Ugt1a8 Amt Akr1b10 Gng10-ps1 Pudp Itpr2 Ndufaf1 Eno4 Pycr3 Gsta2 Bgn Stard6 Gpx2
Ugt2b Man2b2 Blvra Uqcrc1 Coq10b Ippk Hs3st3b1 Pklr Pik3c2g Cox6b2 Acsm2 Oxct1 Sdhaf2 Akr1c1 Hsd17b12 Plch2 Acot13 Acox1 Slc6a8 Phkg2 Adsl Ncan Ebp Chst11 Cyp46a1
Uqcrq Stard10 Dmac2l Etnk1 Ldlrap1 Glb1 Plpp6 Hs3st2 Dlat Tk2 Plb1 Aldh1l1 A4galt Mthfd1l Ak7 Ndufc2 Gbe1 Ak6 Arsb Tst Fahd1 Nsdhl Uqcrfs1 Bco1 Cndp2
Glo1 Hexb Slc26a11 Aldh9a1 Papss1 Atic Fmo2 Mgst1 Psmc4 Thtpa Rdh11 Plekha8 Cyp2c66 Duox1 Acer2 Cyp1a2 Uqcrh Gstt1 Fa2h Slc44a3 Kcng2 Pgm2l1 Slc27a5 Slc19a3 Gpc1
Ak2 G6pc1 Gsta1 Baat Dhodh Nt5c2 Slc23a1 Nt5c1a Adh5 Mthfs Sumo2 Cacnb2 Guk1 Pnpla8 Arf1 Sgpp1 Pdk4 Etfb Dpep1 Hsd17b14 Slc25a18 Gc Pgam1 Rab14 Cyp11a1
Ppt2 Cbr1 Aadac Bphl Dbi Bpnt1 Slco1b2 Paics Elovl3 Fbp1 Tmem177 Nfs1 Phyh Fam20b Neu2 Rapgef3 Hpse Pemt Acat2 Tnfaip8 Mocs1 Hsd17b3 Pik3r3 Awat2 Pip5k1b
Lpl Ampd1 Cyp4a3 Ppt1 Psmb7 Ndst1 Smox Gclc Fabp12 Acadvl Psmd12 Nudt3 Sms Nup37 Aip Pcca Dhrs7b Ak5 Cox4i1 Plch1 Cpt2 Pank4 Etnppl Aldh7a1 Sgsh
Psmc5 Sptssa Ppp1r3c Cmbl Nme1 Cox6a2 Psma1 Adk Pla2g15 Abcb11 Glb1l Cyp3a23-3a1 Cyp2f4 Psmb2 Hs3st1 Mocos Gcgr Mat2b Agpat2 Atp5f1e Cyp4f4 Adra2c Psmb5 Higd1c Galc
Isca2 Pfkfb3 Neu4 Itpkc Ugt1a2 Upp1 Elovl2 Akr1a1 Ucp3 Tgs1 Med1 Gnpda1 Hs3st3a1 Folr2 AC132020.1 Fut1 Rps27a Gng5 Degs2 Slc9a1 Slc2a1 Qprt Cpne1 Gal3st1 Plcd4
Ndst4 Ncoa2 Mgll Rapgef4 Isca1 Ckmt2 Pitpnm2 Idh3a St3gal5 Ugt2a1 Mtmr3 Dpep2 Pik3c2b Acad11 Ndufb5 Bmx Cyp4f1 Dgat2l6 Nup214 Abcc3 Ada Nmnat3 Gamt Kcnc2 Aspg
Dld Aass Plpp1 Idh3g Spns2 Agmo Xylt1 Chpt1 Comt Nup43 Plaat1 Sdc1 Cox5b Sptlc3 Pomc Osbpl2 Acsl3 Cox10 Oaz3 Sco1 Gstk1 Fabp3 Coq9 Ubc Arsg
Etnk2 Ndufs8 Pfas Amn Adipor2 Osbp Gpat4 Acsl6 Cdo1 Psmd2 Alas2 Lrp1 Gba1 Ran Atp5me Taldo1 Cps1 Chsy1 Hal Pla1a Pdha1 Slc46a1 B3galt4 Slc25a22 Dhtkd1
Psma3 Oat Chst12 Kgd4 Plekha3 Idua Ext2 Chst15 Pdk2 Ugt1a6 Fdft1 Hagh Ppox Nup188 Uroc1 Pah Akr1b1 Lrat Csnk2b Asrgl1 Gatm Cacna1a Hkdc1 Phykpl Dao
Ndufb4l5 Gart Glul Nudt13 Coq5 Elovl7 Hs2st1 Gch1 Azin1 Psmd3 Degs1 Arsj Inpp5f Ppa1 Adpgk Extl3 Mboat1 Aasdhppt Osbpl8 Ndufv1 Mfsd2a Coq10a Slc6a7 Il4i1 Fxn
Sdc4 Cav1 Slc10a2 Kcnj11 Hgd Kynu G6pd Pgm1 Cds2 Ndufs2 Ddc Slc25a16 Coasy Agk Ugt2b37 Cyp3a9 Ak1 Nek1 Cox7a2l Tpmt Ado Slc25a13 Slc44a1 Acss1 Slc6a12
Pcbd1 Usf1 Pdxk Ttc19 Plekha1 Pla2r1 Slc25a27 Hsd11b2 Ndufc1 Clps Gls2 Atp5mc1 Gpt2 Nat1 Ormdl2 Ptges2 Ucp2 Acadl Hsd11b1 Them5 Atp5mc2 Ip6k1 Glyctk Mthfd1 Gmpr
Aldh1b1 Glb1l3 Slc35d1 Sgpp2 Chpf2 Galt Pank1 Pank2 Txnrd1 Plaat3 Serinc2 Ndufa11 Slc25a20 St8sia5 Fabp1 Dhfr Ndufb8 Naprt Cyp4b1 Papss2 Pmvk Hccs Ampd2 Cspg4 Bbox1
Ndufs4 St3gal3 Hdc Pgd Pi4k2b Osbpl7 Pfkfb2 Pdha1l1 Slc37a2 Tkfc Srd5a3 Uck2 Bpnt2 Hsd17b8 Chp1 Apoa1 Plcb4 Atp5pb Cyb5a Mbtps1 Nqo1 Dcakd Coa3 Ckmt1 Sult4a1
Nup210 Cbr3 Psmc1 Gys1 Nup93 Mfsd2b Mecr Plce1 Cyp27a1 Sat1 Acaca Ptpn13 Cyp4a8 Slc5a5 Slc25a2 Cyp3a18 Pla2g4d Chst2 Impa2 Lpcat2 Gpc5 Awat1 Chkb Ehhadh Pik3r5
Pld1 Ndufb7 Slco1a4 Ugt8 Abo2 Slc22a13 Sqor Gck Hmgcs1 Ca7 Hpgd Inpp5k Haao Elovl1 Dlst Lbr Abcc5 Alb Mocs3 Pip4p1 Uxs1 Tkt Gpt Elovl5 Ctps2
Psmd7 Pik3c3 Gphn Pnpla5 Gstm5 Fads2 Cox8c Chat mt-Nd3 Eno2 Nudt12 Ephx2 Phkg1 Ces1d Sord mt-Nd4 Cyp2b21 Mri1 Marcks Pm20d1 Psap Lta4h AC097845.1 Psmb3 Dcn
Pla2g12a L2hgdh Ldhal6b Acbd5 Zdhhc21 Oca2 Mcat Pecr Sult1a1 Cox5a mt-Nd2 Fut2 Acoxl Tshb Gsr Inppl1 Cbs Apoe Adh6 Fut9 Gba2 Psat1 Sgms2 Aprt Alas1
Hs6st3 Ugt2b34l1 Mtmr7 Plcg1 Ckm Tafazzin Rbp4 Itpkb Mtmr12 Nadk Pdhx Tnfaip8l3 Entpd2 Vkorc1 Cubn Pla2g4c Acads Rfk-ps3 Nup85 Cpne6 Ggct Phkb Chst3 B3galt6 Dcxr
Tpst2 Hk3 Ddhd1 Uck1 Sumf2 Ndufv2 Cidec Nup98 Nup54 Pgk2 Cyp39a1 Mtmr9 Ca5b Cers6 Csnk2a2 Amd1 Prkar1b Nudt5 Mogat1 Slc25a42 Cox11 Pfkl Fabp6 Rpia Hyal5
Sdc2 Smpd3 Pitpnm1 Fech Acbd4 Hmgcll1 Pip4k2a Sin3b Pdha2 Acad9 Gchfr Cacna2d2 Gpd1 Pla2g3 Dgat2 Cyp2w1 Ip6k2 Pip4k2c Shmt1 Ids Pi4kb Gm2a Slc25a11 Hmgcl Nup107
Entpd7 Gpx1 Dctd Gapdhs Pnmt Nnt Ext1 Psmd1 Lyrm2 Alpi Pipox Ppara Hpd Hsd17b11 Ormdl1 Rab4a Ppm1k Bhmt Surf1 Ndufb11 Decr2 Ugt3a1 Hsd17b1 Sbf1 Gna11
Pdk1 Aoc1 Dera Pcyt1b Pgk1 Pikfyve Acot5 Abhd10 Tmem126b Inpp5a Rbp1 Psma4 Nt5m Slc19a1 Inpp5b Asah2 Cacna1d Glb1l2 Gnaq Cyb5b Pck1 Pip5k1a Aldob Arf3 Gsta5
Plekha5 Sirt3 Cspg5 Lpcat4 Flad1 Nadsyn1 Tecrl Ugt1a1 Esd Acsl1 Ddah1 Abcc1 Iyd Coq2 Ptges Bckdha Pnpla3 Pik3cd Ak9 Abhd3 Oaz1 Ndufaf5 Liph Hsd17b4 Cox7b
Pi4k2a Acsf2 Ocrl Smim20 Pts Vkorc1l1 Gba3 Gng12 Asl Me3 Coq8b Itpr3 Neu1 Psma5 Acsl5 Gpat2 Mccc1 Atp5f1d Pdp1 Akr1c2 B4galt3 Ppa2 Slc25a21 Otc Btd
Fabp7 Etfa Them4 Gldc Fpgs Ctps1 Ugt2b1 Phgdh Cmpk1 Thrsp Pla2g4e mt-Nd6 Ppip5k1 Fitm2 Aldh2 Ces2b Dmgdh Mmadhc Apom Gpc2 Cyp2u1 Me1 Gpi Gadl1 Ndufa13
Prps2 mt-Cytb Plcb3 Srr Ephx1 Ido1 Cygb Ca9 Dbh Mdh1 Slc37a4 Pom121 Dct Pik3r6 Slc2a3 Plcd1 Idh1 Dpys Pdhb Apoa4 Hlcs Pla2g5 Serinc1 Cacna1c mt-Nd1
Faah Slc51b Ivd Sds Psmd6 Cers3 Ggps1 Dio1 Mmab Nmnat1 Hsd3b1 Shpk Chst13 Mat1a Itpa Synj2 Plcd3 Inpp4a Timm21 Slc10a1 Fut4 Eci1 Cox20 Chac1 Suclg1
Ido2 Samhd1 Chdh Adra2a Ip6k3 Gng7 Kmo Idh2 Adh7 Kyat1 Hacd3 Mtr Slc26a2 Smarcd3 Gpam Azin2 Alox15 Amacr Tyr Ggt6 Slc52a2 Kdsr Tdo2 Scap Cacna1e
Plaat5 Cd320 Ugt1a7 Morc2 Maob Pnpla4 Hyal2 Ppcdc Ppip5k2 Ptgds Sult1c2 Paox Pgam2 Pon2 Gstm2 Smpd2 Uckl1 Ca4 Cyp21a1 Ca2 Cox7c Impa1 Slc3a2 Kera Slc35d2
Ldhc Cyp4f40 Sucla2 Aadat Acly B4galnt1 Carnmt1 Hadh Dnph1 Gpd1l Chst7 Dnm2 Vac14 Slc6a11 Nt5e Cyc1 Upb1 Fmo1 Pla2g4b Srebf2 Fah Ldhb Entpd8 Galm Slc45a2
Eno3 Impdh2 Odc1 Rnls Ugp2 Chpf Cda Hs6st2 Acsl4 Gale Plcb1 Abhd14b Mat2a Galns Enpp7 Acy3 Ubbl1 mt-Co1 Agl Glyat Kpnb1 Sdc3 Lpin1 Chd9 Omd
St3gal1 Pck2 Cyp7a1 Folh1 Ndufa12 Dbt Cyp11b1 Ak8 Tpte2 Gnmt Srd5a2 Aldh1l2 Nup42 Lgmn Cryl1 Plpp3 Naglu Ca3 Dio3 Mtmr14 Ca5a Glud1 Agpat1 Asah1 Slc25a4
Bdh2 Pcyt2 Cd36 Ndufaf2 Psmb6 Cdipt Osbpl5 Itpka Tecr Tpo Uros Acss2 Man2b1 Adipoq Serinc3 Mccc2 Arnt2 Shmt2 Hprt1 Pdpr Acer1 Mcee Cyp2r1 Sdha Fasn
Xylt2 Ldha mt-Co2 Gpihbp1 Chst14 Idh3b Tbxas1 Gpc4 Gpx4 Atp5f1c G6pc3 Hpgds Nudt1 Cox18 Ftcd Osbpl6 Aldoc B3galt2 Nmrk1 Hsp90ab1 B3gnt4

Identifier: 10183781
